Human immunodeficiency virus type 1 (isolate 12)
Homo sapiens, Harmonizome dataset Virus MINT Protein-Virus Interactions

Set type: virus
Association: protein-virus associations from curated protein interaction studies
Measurement: association by literature curation

Genes (14):
- CCNT1 (cyclin T1)
- SUB1 (SUB1 regulator of transcription)
- SMARCC1 (SWI/SNF related BAF chromatin remodeling complex subunit C1)
- KAT5 (lysine acetyltransferase 5)
- SMARCA2 (SWI/SNF related BAF chromatin remodeling complex subunit ATPase 2)
- SMARCB1 (SWI/SNF related BAF chromatin remodeling complex subunit B1)
- EP300 (EP300 lysine acetyltransferase)
- SMARCC2 (SWI/SNF related BAF chromatin remodeling complex subunit C2)
- HCK (HCK proto-oncogene, Src family tyrosine kinase)
- VDAC1 (voltage dependent anion channel 1)
- AP1B1 (adaptor related protein complex 1 subunit beta 1)
- MAP3K5 (mitogen-activated protein kinase kinase kinase 5)
- UBC (ubiquitin C)
- CDK9 (cyclin dependent kinase 9)
